Organism: Homo sapiens
Source: ChEA3 tissue library, skin
Content: genes co-expressed with the factor in samples of this tissue

Co-expressed genes (300):
TMEM203, RP1-127B20.4, MRPL20P1, RP11-76E16.2, SMPD4, ATP5PDP3, GMCL2, RP11-155G14.1, DMAP1, CLIC4P3, HIBADH, RP11-72H11.1, RP11-402L1.12, AC007325.3, AC023491.1, RP11-366M4.17, RPL19P13, RP11-601I15.1, ANKRD34A, TMX4, RP11-417N10.5, PQBP1, BTF3P10, CTC-458A3.1, PABPC1P9,
SNAPIN, HNRNPA1P13, RPL36AP55, CTC-550B14.1, RP11-270L13.1, AC019129.1, RPL19P11, RP5-882O7.1, RPL10AP3, TPI1P4, RP13-258O15.1, WDR25, RP11-934B9.3, RP11-681N23.1, PURA, RP11-269C4.1, MRPL57, AC073264.10, RPS24P13, SWI5, GABARAP, RP11-54D18.4, CTC-232H10.1, RPL13P6, RP11-157F20.1,
STK40, GS1-309P15.4, AC021016.7, ADAM1A, HSP90AB6P, KIAA1958, LIN7B, RP11-630I5.1, RP11-179H18.5, CTA-215D11.4, RSL24D1P6, RP11-829H16.2, RP11-333A23.1, RP11-1109M24.14, DMXL2, RP3-417G15.1, CYP2F1, RP11-24C14.1, RP11-183G22.1, CDK2AP2, RP11-179A10.2, RPS12P26, RP4-781L3.1, RP11-242C24.2, UNC45A,
SIRPAP1, CTRL, RPL21P40, RPL5P5, PXMP2, WDR45BP1, BNIP3P27, RPS11P7, AC008753.3, RP11-529H20.3, USP30, RP11-57C19.2, RP11-55K22.2, AC025750.5, MRPS7, BCAS2, RP11-104C4.6, MYL6P5, BTF3P7, AC073476.1, RP1-273G13.1, SIRPB1, TMEM171, AC005786.3, RPL18AP16,
AC009784.4, RP11-350E12.4, RPL5P14, FTLP15, HNRNPA1P8, ZNF321P, RP11-281O15.7, RP11-436H11.1, RP11-113C12.2, CEND1, RPL37AP8, RP3-348I23.3, POP7, RP11-344H11.5, BCRP6, PRMT5, SPATA18, RP11-697H10.1, CTD-2090I13.3, YWHAZP2, RP11-558O12.1, DCTN5, HSPA8P5, RPSAP46, JADE3,
TENT4B, RPL7P16, RPSAP12, CTD-3233P19.7, ZNF807P, RP11-180P8.5, XRN2, ATP5PF, CTTNBP2, RPL21P131, GFRAL, SLC25A11, PET100, BTF3P6, RP11-83J16.3, RP4-597J3.1, RPL5P12, CTD-2218G20.1, RPL21P8, COX20P1, ZNF668, LIPI, RPL21P18, RPL23AP65, SLC2A10,
GARIN5A, ACSM5, PABPC1P2, FCF1P2, DRC10, RP11-244J10.1, RAB3GAP2, RPL21P3, MYL6P1, NPPB, CTC-484M2.1, CHRNA6, ATP6V0E1, RPL23AP37, TGFBR3L, SLC16A8, RP11-627K11.1, RPL23AP57, RP11-377D9.1, RP11-685B14.1, NDUFA12, AC079250.1, ATOH8, ZNF443, GSTT2,
TCAF2P1, CUL1, LRRC41, RP11-290O12.1, AP3S1, MMP24, ATP5IF1, RP11-348A7.1, TCEAL2, ACTMAP, RP11-92K2.2, AP000350.6, ZNF354C, POPDC3, RBMS1, NDUFB6, NDUFAF6, SDHAP3, IL17RA, GRIN2C, RP4-614C10.1, REXO2, CALHM2, RRM2P2, RP11-941H19.1,
HOXC6, CDK11B, ADNP2, MAP2K6, RUSC2, HAUS3, VAT1, ACADS, EI24P1, TFIP11, TXNL4A, PALM2AKAP2, RP11-686G8.1, GABRA1, RP11-4K3__A.3, RPL10AP1, RDH14, HSD17B1, MLF1, ZNF696, AC009245.3, RP11-142L1.3, CLEC18A, FAM184B, SEPHS2,
RP11-321C24.4, NPFF, RP11-369G6.2, PTP4A2P1, RPL10AP5, DRC2, ARHGAP24, RPL36AP26, AC007279.2, RP11-334L9.1, UNC45B, SSU72P1, WI2-1896O14.1, RP11-26H16.1, RPL21P32, RPL23AP18, RPL5P34, BCRP4, RP11-624L12.1, ANOS2P, NBPF13P, ERCC1, RPL5P24, MMP24OS, ZP1,
MFSD2B, MALSU1, SRP68P1, RPL19, TMCC1, MED18, PCOLCE, YJU2, RPL8, RRAS, SRRD, AP003068.18, AC004453.8, SSBP4, KLK2, TFR2, AC010677.5, AHSA1, RPL21P119, FKBP2, DUSP14, ACTBP8, AURKAIP1, CSK, SIRPA,
FOXD2, GALNTL5, RP11-372E1.1, RP11-100N21.1, PANX1, GAPDHP62, TMEM200B, SH2B1, LRRC37A11P, FNDC10, OR7E126P, DYNC1I2, FJX1, RNASEH1, MYL12AP1, GOLGA8S, NDUFB4, RPL23AP21, NCK1, AC006486.9, HSPE1P27, RELL2, CH17-64J14.4, RABL3, CIART

Transcription factor: ZNF582 (zinc finger protein 582)
